# GOBP_NEUTROPHIL_MEDIATED_KILLING_OF_FUNGUS

Organism: Mus musculus
Source: MSigDB 2026.2.Mm, GO biological process

neutrophil-mediated killing of fungus

Members (6):
Arg1 Cxcl1 Elane Mpo Ncf1 Pomc

Exact source: GO:0070947
